Leptin
Mus musculus, NetPath, Enrichment Map gene sets

Note: members projected from human orthologs

Genes (46):
Sh2b1, Plcg2, Runx2, Eif4ebp1, Crp, Plcg1, Pde3a, Prkaa2, Acacb, Ptk2, Fyn, Nos3, Jak3, Stat1, Irs1, Slc2a4, Eif4e, Mapk8, Src, Prkaa1, Rps6ka2, Shc1, Ncoa1, Erbb2, Egfr,
Chuk, Grb2, Irs4, Limk1, Itgb5, Esr1, Gnaq, Cfl2, Mapk1, Lep, Igf1r, Gsk3b, Cdk5, Ikbkb, Socs7, Gsk3a, Nfkbia, Akt1, Prkce, Khdrbs1, Jak1
